Transcription factor: Gabpa (GA repeat binding protein, alpha) (part 1 of 3)
Species: Mus musculus
Database: UniBind robust binding sites
Method: ChIP-seq peaks with a well-placed motif match, within 1000 bases of a transcription start site; from most of the collection's experiments

Genes with a site, most supported first (7120):
Mrpl15 Lypla1 Gm37988 Tcea1 Atp6v1h Rb1cc1 ENSMUSG00000090031 ENSMUSG00000097797 Rrs1 Mybl1 Vcpip1 Gm39590 Snhg6 Cops5 Cspp1 Arfgef1 Ncoa2 Lactb2 Terf1 Rpl7 Eloc D030040B21Rik Ly96 Mcm3 Efhc1
Tram2 Gm28287 Tmem14a Ogfrl1 Smap1 Lmbrd1 Ptp4a1 Prim2 1700001G17Rik Zfp451 Mir5103 ENSMUSG00000102336 Imp4 Vma22 Ptpn18 ENSMUSG00000100280 ENSMUSG00000101223 Uggt1 Kansl3 Cnnm4 Sema4c Cox5b Actr1b Inpp4a Unc50
Coa5 Mgat4a Tsga10 Gm26805 Lipt1 Mrpl30 Mitd1 Eif5b Txndc9 Rpl31 Gm37347 ENSMUSG00000041878 Tgfbrap1 AI597479 Tpp2 Tex30 Poglut2 Bivm Ercc5 Wdr75 Gm31812 Stat1 Nab1 Nemp2 Gm37242
Mfsd6 Hibch Ormdl1 Pms1 Gm28778 Osgepl1 Asnsd1 Gm28551 Asdurf Ccdc150 Ankrd44 Sf3b1 Hspd1 Hspe1 Mob4 Mars2 1700066M21Rik 4930558J18Rik Maip1 Tyw5 Kctd18 Sgo2a Clk1 Ppil3 Nif3l1
Orc2 Gm15834 Ndufb3 Hycc2 Cflar Casp8 Gm37760 Stradb Trak2 Fzd7 Sumo1 Nop58 Wdr12 Abi2 Nrp2 Eef1b2 Ndufs1 ENSMUSG00000086836 Klf7 Creb1 Mettl21a Gm28982 Idh1 Pikfyve Rpe
Lancl1 Bard1 ENSMUSG00000093956 ENSMUSG00000093843 Rpl37a Arpc2 Aamp Pnkd Gm29358 Tmbim1 Zfp142 Bcs1l Rnf25 Stk36 Ttll4 Zfand2b Ankzf1 Atg9a Glb1l Stk16 Dnpep Speg Chpf Tmem198 Stk11ip
Farsb Cul3 Dock10 Rhbdd1 Mff ENSMUSG00000097564 Trip12 Fbxo36 Mir8096 Cab39 Itm2c Psmd1 Armc9 Cops7b Dis3l2 Eif4e2 Inpp5d Atg16l1 Ugt1a7c Hjurp Sh3bp4 Cops8 Ube2f Hes6 Per2
Asb1 Ndufa10 Cops9 Otos Capn10 Mterf4 Gm28535 Thap4 Atg4b Dtymk D2hgdh Fam174a Macir Gin1 Ppip5k2 Relch Pign Zcchc2 Vps4b Serpinb12 Tsn Nifk Clasp1 Gm29454 Ralb
Gm27184 Tmem185b Tmem177 Tmem37 Dbi 3110009E18Rik Steap3 Insig2 Gm37174 Ccdc93 Ddx18 Actr3 Gm37772 Rab3gap1 Zranb3 R3hdm1 Ubxn4 Dars1 Eif2d Rassf5 Ctse Elk4 Cdk18 Gm29629 F730311O21Rik
Rbbp5 6030442K20Rik Mdm4 Gm29257 Ppp1r15b Gm26616 Snrpe Zbed6 Zc3h11a Gm38140 Adipor1 Rabif ENSMUSG00000096712 Timm17a Csrp1 Ddx59 9230116N13Rik Zfp281 Platr23 Gm28556 Dennd1b Gm37045 Aspm Uchl5 Ro60
Gm29170 Tpr Odr4 Gm37671 Ivns1abp ENSMUSG00000100954 Swt1 Trmt1l Edem3 2810414N06Rik Tsen15 Arpc5 Rgl1 Ncf2 Smg7 Dhx9 Rnasel Rgsl1 Mr1 Stx6 Xpr1 Acbd6 Tor1aip1 Tor1aip2 ENSMUSG00000049881
Rasal2 Cryzl2 Cop1 Mrps14 Cacybp 4933417C20Rik Zbtb37 Gas5 Gm26224 Cenpl Dars2 Klhl20 Prdx6 Suco Pigc Gm38304 Mettl13 Vamp4 Scyl3 Ccdc181 Nme7 Blzf1 Sft2d2 Tiprl Mpc2
Dcaf6 Pou2f1 Gm26665 Pogk Tmco1 Aldh9a1 Nuf2 Uhmk1 4930500M09Rik Gm6345 Fcgr4 Cfap126 Mpz Sdhc Tomm40l Fcer1g Ndufs2 Ufc1 Pfdn2 Nit1 Arhgap30 Usf1 Alyref2 ENSMUSG00000091993 ENSMUSG00000094668
Ly9 Cd48 ENSMUSG00000103083 Slamf1 Cd84 Ncstn Copa Pea15a Igsf8 Pigm Igsf9 Tagln2 ENSMUSG00000104351 4933439K11Rik Dusp23 Ifi207 Exo1 Sdccag8 Cep170 Cox20 ENSMUSG00000086350 Tfb2m Cnst Sccpdh Ahctf1
ENSMUSG00000073486 Psen2 Gm31728 Itpkb ENSMUSG00000055676 Acbd3 Gm38293 Pycr2 Tmem63a Nvl Cnih4 Wdr26 Gm5533 Srp9 Degs1 Fbxo28 Tlr5 Disp1 Aida Brox Mia3 Taf1a Gm37800 Rab3gap2 Iars2
Gm37785 Rrp15 ENSMUSG00000097784 Spata17 Gpatch2 Cenpf Rps6kc1 Angel2 Flvcr1 Tatdn3 Nsl1 Gm37074 Ppp2r5a Ints7 Dtl ENSMUSG00000097416 Traf5 Gm26879 Hhat Utp25 A130010J15Rik Traf3ip3 Gm32250 Cr1l Mthfd1l
Zbtb2 Rmnd1 Dcph1 Mtrf1l Ulbp1 Lrp11 Katna1 Ppil4 Ginm1 Zc3h12d Gm48614 Rab32 Shprh Fbxo30 ENSMUSG00000097007 B230208H11Rik Ltv1 Phactr2 Fuca2 ENSMUSG00000019865 Vta1 Abracl Reps1 Ccdc28a ENSMUSG00000096977
Pex7 Bclaf1 ENSMUSG00000069713 Mtfr2 Ahi1 Sgk1 ENSMUSG00000097705 ENSMUSG00000097012 Tbpl1 LOC139637970 Rps12 Gm23130 Gm40614 Stx7 Enpp1 Med23 Mir6905 Epb41l2 Echdc1 ENSMUSG00000110830 Cenpw Trmt11 Hddc2 Tspyl1 Nt5dc1
ENSMUSG00000097742 Traf3ip2 Gm16364 Slc60a2b ENSMUSG00000097890 Mfsd4b3-ps Slc60a2a Rpf2 Gtf3c6 ENSMUSG00000065870 Snord3a Amd1 Cdk19 ENSMUSG00000038491 Wasf1 Cdc40 Fig4 Ak9 Zbtb24 Cep57l1 Sesn1 Foxo3 Afg1l Snx3 Ostm1
ENSMUSG00000111171 Pdss2 Mtres1 Qrsl1 Rtn4ip1 Atg5 Prdm1 Prep Ascc3 Gopc Gm47580 Mcm9 Man1a Gm16998 Tbc1d32 Serinc1 Gcc2 Lims1 Ccdc138 Septin10 Sowahc Mcu ENSMUSG00000071280 Dnajb12 Anapc16
Ascc1 Sgpl1 Eif4ebp2 Sar1a ENSMUSG00000112581 Hk1 Hk1os Vps26a Ddx21 Gm47257 Ddx50 Slc25a16 Herc4 ENSMUSG00000045391 Ctnna3 Gm31763 Ado Arid5b Gm47078 Cdk1 Ccdc6 Tfam Ube2d1 Zwint Snrpd3
Gucd1 Cabin1 Ddt Gstt3 Gm20441 Dip2a Pcnt Mcm3ap Ybey Lss Slc19a1 Pofut2 Gm10941 Adarb1 Slx9 Itgb2 Sumo3 Gm49325 Ube2g2 Trpm2 Cfap410 Icosl Pwp2 Trappc10 ENSMUSG00000112433
Agpat3 Gm47992 Rrp1 Pdxk ENSMUSG00000112623 Tpgs1 Cdc34 Polrmt Rnf126 Ptbp1 E130317F20Rik Kiss1r R3hdm4 Sbno2 Atp5f1d Cirbp Fam174c Pwwp3a Ndufs7 Gamt Dazap1 Rps15 2310011J03Rik Mbd3 Uqcr11
Tcf3 Rexo1 Abhd17a Gm29093 Adat3 Scamp4 Csnk1g2 Ap3d1 Dot1l Sf3a2 Plekhj1 Timm13 Slc39a3 Sgta Zbtb7a Eef2 Dapk3 ENSMUSG00000053603 Apba3 Mrpl54 Mfsd12 Dohh Gm16104 Tle6 BC025920
Sirt6 Gm10778 Zfp873 BC024063 AU041133 ENSMUSG00000112110 Zfp938 Gm4924 Uqcc6 Tdg Txnrd1 Nopchap1 Washc4 Appl2 Gm37908 Polr3b ENSMUSG00000097309 Ric8b ENSMUSG00000112326 Pwp1 Prdm4 Fbxo7 ENSMUSG00000097692 1810014B01Rik Hsp90b1
Ttc41 ENSMUSG00000092686 ENSMUSG00000054027 Nup37 Parpbp Utp20 Scyl2 1500026H17Rik Actr6 Bltp3b Ikbip Apaf1 Slc25a3 Nedd1 Elk3 Gm17745 Amdhd1 Ccdc38 Metap2 Ndufa12 Tmcc3 Cep83 Cep83os Cradd Ube2n
Eea1 Btg1 Atp2b1 ENSMUSG00000055108 Gm34574 ENSMUSG00000112544 ENSMUSG00000112082 Gm34983 Cep290 Tmtc3 Rlig1 Gm15663 Ccdc59 Mettl25 Csrp2 Bbs10 Krr1 Atxn7l3b ENSMUSG00000097185 Tbc1d15 Rab21 ENSMUSG00000112301 Tmem19 Thap2 Zfc3h1
Tspan8 Cnot2 Gm31593 Gm26579 Cct2 Frs2 Lyz2 Cpsf6 Mdm2 Nup107 Rap1b ENSMUSG00000112402 Helb Irak3 Tmbim4 Llph Lemd3 Tbk1 Kics2 Mon2 Usp15 ENSMUSG00000099088 Gm4129 Atp23 Tspan31
A730063M14Rik Os9 B4galnt1 Dtx3 F420014N23Rik Pip4k2c Ddit3 ENSMUSG00000092384 LOC139637967 Mars1 Arhgap9 ENSMUSG00000086499 Stat6 ENSMUSG00000040195 ENSMUSG00000087163 Naca Baz2a Timeless Il23a Cs Rnf41 Myl6b Zc3h10 Rps26 Cdk2
Dgka Pym1 Dnajc14 Ormdl2 Sarnp Cd63 Bloc1s1 Patz1 Limk2 Rnf185 8430429K09Rik Morc2a Tug1 4921536K21Rik Dusp18 Sf3a1 Ccdc157 Ascc2 Zmat5 Uqcr10 Nf2 Thoc5 Ap1b1 Gas2l1 Ewsr1
Rhbdd3 Ccdc117 Urgcp Ube2d-ps Dbnl Polm Pold2 Ykt6 Nudcd3 A730071L15Rik Ddx56 Ogdh Zmiz2 Ppia ENSMUSG00000084280 ENSMUSG00000086839 Purb Myo1g Snora9 Snhg15 Ccm2 Gm24000 Tbrg4 Zpbp Fignl1
Sec61g Plek Cnrip1 Ppp3r1 Pno1 Dnaaf10 C1d Etaa1 ENSMUSG00000086468 Meis1 Spred2 Actr2 Slc1a4 Aftph Ugp2 Gm12043 Wdpcp Mdh1 Tmem17 B3gnt2 Commd1 Commd1b Cct4 Xpo1 Usp34
Ahsa2 1700030C12Rik Gm47279 Rel Papolg ENSMUSG00000084769 Fancl Vrk2 ENSMUSG00000068314 Ppp4r3b ENSMUSG00000086725 Cfap36 Prorsd1 ENSMUSG00000085165 Mtif2 Gm12094 Acyp2 Psme4 Asb3 Erlec1 Chac2 Mpg Fbxw11 Lcp2 Dock2
Pank3 Rars1 Mat2b Nudcd2 Hmmr Ccng1 Gm12148 Pttg1 Slu7 Ttc1 Ublcp1 Clint1 Thg1l Med7 Havcr2 Rack1 Gm25296 Trim41 Gm16170 Zfp62 Mgat1 Mapk9 Gm12195 Mrnip Mgat4b
Gm26542 Ltc4s Maml1 Canx Hnrnph1 Hnrnpab Nhp2 Rmnd5b Trappc2b Sec24a Sar1b Xtbd1 Cdkl3 Ppp2ca ENSMUSG00000093006 Vdac1 Hspa4 Zcchc10 Uqcrq Rad50 Slc22a5 Pdlim4 Rapgef6 Cdc42se2 Lyrm7
Tnip1 Ccdc69 Gm2a Slc36a1 Atox1 G3bp1 Mfap3 Fam114a2 Sap30l 2010001A14Rik Cnot8 Mrpl22 Gm12258 2810021J22Rik Trim11 2310058D17Rik Iba57 Mrpl55 2610507I01Rik Arf1 Zkscan17 4933439C10Rik Nlrp3 Cops3 Nt5m
Pemt Rai1 4930412M03Rik Tom1l2 Drc3 Gid4 Atpaf2 Drg2 Alkbh5 Top3a Smcr8 Shmt1 Tmem11 Natd1 Map2k3 Map2k3os Aldh3a2 Mapk7 Grap Akap10 Specc1 Pigl Trpv2 Tvp23b Cox10
ENSMUSG00000087497 Elac2 Zkscan6 Adprm Sco1 Stx8 Cfap52 Pik3r5 Ndel1 Rpl26 Borcs6 ENSMUSG00000072809 Snord118 Per1 Cntrob Trappc1 Cyb5d1 Naa38 Fxr2 Gm12309 Sox15 Mpdu1 Mir1934 Cd68 Tnfsfm13
Tnfsf12 Plscr3 Kctd11 Gps2 Eif5a Ctdnep1 Elp5 ENSMUSG00000105100 Bacc1 Med11 Slc25a11 Rnf167 Pfn1 Spag7 Camta2 Zfp3 Rpain Nup88 C1qbp Nlrp1a Nlrp1b Med31 4930563E22Rik Mybbp1a Spns3
Ube2g1 Zzef1 Cyb5d2 Atp2a3 P2rx1 Ncbp3 Haspin Ctns Shpk Cluh Mnt Tsr1 Mir132 Mir212 1700016P03Rik Ovca2 Wdr81 Mir22hg Prpf8 ENSMUSG00000109715 Pitpna ENSMUSG00000085088 Inpp5k Myo1c Crk
Ywhae Vps53 Dbil5 Gemin4 Blmh Nsrp1 Mir423 Ssh2 Git1 Taok1 Nufip2 Phf12 Dhrs13 Dhrs13os Flot2 Fam222b Supt6 Sdf2 Pigs Unc119 Poldip2 Vma12 Ift20 Tnfaip1 Nlk
Ccnq Lgals9 ENSMUSG00000085941 Nf1 Evi2b Rab11fip4os1 ENSMUSG00000084969 Utp6 Crlf3 Atad5 Tefm Rnf135 5730455P16Rik Psmd11 C030013C21Rik Ccl2 Ccl12 Cct6b Zfp830 Rad51d Nle1 Slfn5 Slfn10 Slfn4 Slfn3
ENSMUSG00000083161 Slfnlnc Pex12 Ap2b1 Ccl9 Ccl6 Ccl3 Wfdc17 Heatr6 Ddx52 Synrg Aatf Mrm1 Dhrs11 4930502E09Rik Myo19 Pigw Usp32 Brip1 Brip1os Rnft1 Vmp1 Ptrh2 Cltc Smg8
ENSMUSG00000095969 ENSMUSG00000098641 ENSMUSG00000104896 Mtmr4 Supt4a Mir142b Mir142 Mks1 Vezf1 Mrps23 Coil Trim25 Pctp Mmd Utp18 Mbtd1 Nme2 Nme1 Nme1-nme2 Spag9 Abcc3 Rsad1 Lrrc59 Mrpl27 Eme1
Gm11541 Dlx4 Tac4 Kat7 Gm11520 Phb1 Abi3 Gngt2 ENSMUSG00000085578 4833417C18Rik Gm11534 Snf8 Ube2z Atp5mc1 Gm11537 Snx11 Nfe2l1 Cdk5rap3 D030028A08Rik Pnpo Sp2 Gm11532 Mrpl10 Lrrc46 Tbkbp1
Socs7 Pip4k2b Mir8102 Cwc25 Snora21 Rpl23 B230217C12Rik Fbxo47 Gm11630 Cacnb1 Gm11629 Rpl19 Med1 Cdk12 Pgap3 Mien1 Gm12352 Gm22059 Msl1 Wipf2 Cdc6 Rara Smarce1 Krt10 Eif1
Odad4 Dnajc7 Nkiras2 Rab5c Ghdc Stat5b Naglu Coasy Mlx Psmc3ip Retreg3 Tubg1 Vps25 Coa3 Cntd1 Becn1 Psme3 Rundc1 Gm27029 Ptges3l Rpl27 Nbr1 Brca1 Tmem106a Rdm1
ENSMUSG00000065767 Dhx8 Etv4 4930417O22Rik Dusp3 Cfap97d1 Tmem101 Hrob Tmub2 Atxn7l3 Gpatch8 Eftud2 Dnaaf19 Kif18b Dcakd Nmt1 Spata32 Map3k14 ENSMUSG00000078635 Arhgap27 Arhgap27os3 ENSMUSG00000085733 Gosr2 C130046K22Rik Arf2
ENSMUSG00000106014 Kansl1 Cdc27 Myl4 Mettl2 Dcaf7 Taco1 ENSMUSG00000085255 Map3k3 Limd2 ENSMUSG00000075480 Strada Ddx42 Ccdc47 Ftsj3 Psmc5 Smarcd2 Ern1 Snord104 Gm22711 ENSMUSG00000105884 Tex2 Pecam1 Milr1 Polg2
Cep95 Ddx5 Gm11707 Nol11 Psmd12 Prkca Cep112 Amz2 ENSMUSG00000086733 Prkar1a Gm11683 Kcnj2 Slc39a11 Cog1 Mtnap1 Vcf1 Cdc42ep4 Rpl38 Dnai2 Cd300a Cd300lb Cd300c2 Cd300ld3 Cd300lf Nat9
Slc38a12 Fdxr Mrpl58 Kctd2 Atp5pd Armc7 Nt5c Grb2 Caskin2 Myo15b Recql5 Sap30bp H3f3b Unk Unc13d Wbp2 Trim47 Trim65 Fbf1 Exoc7 Snhg16 Snord1c Jmjd6 Mettl23 Mfsd11
Srsf2 Snhg20 ENSMUSG00000088529 Mir6516 Tnrc6c Tmc6 Syngr2 Gm20708 Pgs1 Cyth1 Usp36 Cant1 Engase Cbx8 Eif4a3 Sgsh Slc26a11 Mir1932 Endov A930037H05Rik Chmp6 Baiap2 Gm11767 Aatk Tepsin
Ndufaf8 Slc38a10 ENSMUSG00000085636 0610009L18Rik Actg1 Mir6935 Pde6g Oxld1 Ccdc137 Hgs Arl16 Mrpl12 Slc25a10 ENSMUSG00000086929 Mcrip1 P4hb Arhgdia ENSMUSG00000102881 Alyref Anapc11 Sirt7 Mir6936 Mafg Aspscr1 Cenpx
Lrrc45 Gps1 Rfng Dus1l Csnk1d Cybc1 Wdr45b Qtgal Rab10os Gm26520 Asxl2 1110002L01Rik Cenpo Ptrhd1 Ncoa1 Itsn2 Gm3625 Sf3b6 Wdcp Ldah Pum2 Wdr35 Ttc32 Smc6 Gen1
Ddx1 Pdia6 Nol10 ENSMUSG00000114024 Gm49326 Gm48398 ENSMUSG00000069755 3110053B16Rik Cpsf3 ENSMUSG00000062352 Iah1 Adam17 Gm49586 Taf1b Klf11 Id2 ENSMUSG00000113745 ENSMUSG00000113669 Rps7 Rnaseh1 Trappc12 Cbll1 Dus4l Cog5 Hbp1
Pik3cg ENSMUSG00000112171 Sypl1 4933406C10Rik Gm16267 Atxn7l1 Polr1f Snx13 Bzw2 Ankmy2 Agmo Etv1 Immp2l Dnajb9 Mir5627 Pnpla8 Gm47096 G2e3 Scfd1 Strn3 ENSMUSG00000064663 1700031P21Rik Eapp ENSMUSG00000096349 Baz1a
Mettl28 Srp54a Gm2436 Srp54b Srp54c Gm2446 Ppp2r3c Prorp Psma6 Nfkbia Ralgapa1 ENSMUSG00000046747 ENSMUSG00000092949 Mipol1 Prps1l3 Sec23a Gm22973 Trappc6b Pnn Mia2 Fbxo33 Gm527 Klhl28 Togaram1 Fancm
Gm47870 Rps29 ENSMUSG00000099021 ENSMUSG00000105788 ENSMUSG00000106279 Mgat2 Rpl36al 9330151L19Rik Gm49383 Klhdc1 Klhdc2 Arf6 ENSMUSG00000052673 5830428M24Rik Sos2 Atl1 Map4k5 Nin Tmx1 Arid4a 3110056K07Rik Jkamp L3hypdh Dhrs7 Trmt5
Slc38a6 Ppp2r5e Wdr89 Zbtb1 Zbtb25 Plekhg3 Mir5135 Fntb Churc1 Fut8 ENSMUSG00000112150 Atp6v1d Eif2s1 Tmem229b Plekhh1 Pigh ENSMUSG00000112545 Exd2 Srsf5 ENSMUSG00000112880 Cox16 S2bpcox16 Synj2bp Gm17191 ENSMUSG00000091947
Med6 Gm49654 Dcaf4 Zfyve1 Rbm25 Psen1 Numb Riox1 Gm26571 Gm47943 ENSMUSG00000113776 Mideas Ptgr2 Zfp410 Gm47484 Fam161b Coq6 Rnf113a2 Abcd4 Isca2 Npc2 Fcf1 Arel1 Ylpm1 Dlst
Eif2b2 Acyp1 Nek9 Tmed10 Gm47819 Fos Ttll5 Erg28 Ift43 Gpatch2l Tmed8 Samd15 Ahsa1 Vipas39 ENSMUSG00000106561 Sptlc2 Slirp ENSMUSG00000079036 Snw1 Tshr Cep128 Gtf2a1 Gpr65 Ptpn21 Efcab11
Tdp1 Psmc1 Nrde2 Gm10433 Gm48296 Calm1 Gm20702 Trip11 ENSMUSG00000093579 Atxn3 Cpsf2 Ndufb1 Rin3 Golga5 Lyset Moap1 Ubr7 Gm20604 Gon7 Gm28051 Ddx24 Glrx5 ENSMUSG00000088789 ENSMUSG00000113722 Atg2b
Gskip Papola Evl Yy1 Gm34220 Wars1 Wdr25 Wdr20 Zfp839 Tecpr2 Cinp Gm48405 Rcor1 Cdc42bpb ENSMUSG00000097081 Tnfaip2 Eif5 Mark3 2810029C07Rik Trmt61a Coa8 Bag5 5033406O09Rik Atp5mj Siva1
Akt1 ENSMUSG00000103898 Clba1 Cdca4 Brf1 9230104M06Rik Tex22 Tedc1 Ighv1-47 ENSMUSG00000094787 ENSMUSG00000104452 Ighv1-58 ENSMUSG00000106325 Rapgef5 Gdi2 Tasor2 Akr1c13 Akr1c12 Akr1e1 ENSMUSG00000094772 ENSMUSG00000053499 Pfkp Wdr37 Gm48374 Gtpbp4
Larp4b Heatr1 Lgals8 B3galnt2 Tbce Mplkip Sugct Cdk13 Rala ENSMUSG00000113528 Yae1d1 Gm48778 Vps41 Aoah Trim27 Zscan12 Zkscan3 Pgbd1 ENSMUSG00000085788 Zscan26 Zkscan4 Zkscan8 H4c11 H4c9 Zfp322a
C230035I16Rik ENSMUSG00000113440 H3c7 H2bc9 H4c6 H3c6 H1f4 H2bc4 H2ac6 Hfe Gm11338 H4c1 Gmnn Acot13 Tdp2 Mrs2 Uqcrfs1 Exoc2 ENSMUSG00000056257 Wrnip1 Nqo2 Ripk1 Serpinb6a Gm17083 Prpf4b
ENSMUSG00000113170 Fars2 Lyrm4 Nrn1 ENSMUSG00000114732 Riok1 Cage1 Snrnp48 Txndc5 ENSMUSG00000114638 Bloc1s5 Gm47400 Eef1e1 Slc35b3 ENSMUSG00000096932 Gm47061 Pak1ip1 A730081D07Rik Tmem14c Nedd9 ENSMUSG00000114585 Hivep1 Tbc1d7 Sirt5 Nol7
Gm34084 Jarid2 Fam8a1 Kif13a Tpmt Kdm1b Rnf144b Zfp169 ENSMUSG00000053181 ENSMUSG00000097375 Gm37238 Ippk Cenpp Nol8 Fbxw17 Cks2 Secisbp2 Sema4d Sptlc1 Thoc3 4833439L19Rik ENSMUSG00000080454 Cltb Faf2 Rnf44
Hk3 Rab24 Lman2 Rgs14 Grk6 Dok3 Tmed9 Ddx46 Fbxl21 Hnrnpa0 Idnk Gm48295 Qng1 Naa35 Golm1 Isca1 ENSMUSG00000089875 Tut7 ENSMUSG00000114354 Ctla2b Gm49392 ENSMUSG00000096212 ENSMUSG00000113626 Gm3325 Zfp808
Gm3604 ENSMUSG00000095876 ENSMUSG00000076246 Zfp935 Gm49359 Zfp934 Zfp1008 ENSMUSG00000095020 Platr25 ENSMUSG00000096098 Gm5141 Gm47603 Gm47602 Ercc6l2 Slc35d2 Cdc14b 1810034E14Rik Prxl2c Cdk20 ENSMUSG00000113696 Zfp369 Ptdss1 Mterf3 Zfp712 ENSMUSG00000114516
Zfp708 Zfp759 Rsl1 Zfp458 Zfp457 Zfp595 Gm17039 Gm28044 Zfp953 Zfp456 Gm28041 Zfp429 Zfp874b Zfp58 Zfp87 Gm26965 Zfp748 9430065F17Rik Zfp729b Zfp729a ENSMUSG00000114923 ENSMUSG00000044081 Zfp65 Zfp85 Zfp273
Fastkd3 Mtrr Srd5a1 Nsun2 Med10 D030007L05Rik Mrpl36 Clptm1l Trip13 Brd9 Cep72 Exoc3 Pdcd6 Zfp72 ENSMUSG00000112964 Zfp825 Gm49763 Gm47467 Gm47469 Gm46430 Cast Rfesd Arsk Skic3 Slf1
2210408I21Rik Arb2a Arrdc3 ENSMUSG00000089827 ENSMUSG00000114554 Cetn3 ENSMUSG00000097793 ENSMUSG00000114372 Mef2c Tmem161b A230107N01Rik Ccnh Rasa1 Cox7c Tmem167 Xrcc4 Rps23 Zcchc9 Msh3 Dhfr Fam151b Zfyve16 Serinc5 Mtx3 Tent2
Homer1 ENSMUSG00000093106 Ap3b1 Gm9776 Gm32351 Wdr41 Aggf1 Poc5 Polk Cert1 Gm48133 Gfm2 Nsa2 Hexb Ankra2 Utp15 Btf3 Gm9828 Fcho2 Tnpo1 Zfp366 Ptcd2 Mrps27 Bdp1 Serf1
ENSMUSG00000097022 Smn1 Naip2 Naip6 Gtf2h2 Rad17 ENSMUSG00000052293 ENSMUSG00000078941 Ccdc125 Cdk7 Kdg4 Cenph Pik3r1 Erbin Nln Sgtb Ppwd1 Cenpk Rgs7bp Lrrc70 ENSMUSG00000042590 Smim15 Depdc1b ENSMUSG00000090358 ENSMUSG00000114307
Gm38397 Gpbp1 Gm15287 Ncf2-rs Slc38a9 Arl15 Mrps30 ENSMUSG00000097411 Nnt ENSMUSG00000116207 4833420G17Rik Hmgcs1 Tcstv4 Rpp14 Fhit Cep15 Gm49355 Psmd6 Il3ra Slc4a7 Oxsm Gm47794 Top2b Gm48163 Rpl15
Nkiras1 Gng2 Saysd1 Ecd Fam149b Mrps16 Anxa7 Ppp3cb 1810062O18Rik Sec24c Pofut4 Zswim8 Kat6b Samd8 Gm23502 Polr3a Rps24 Gm26660 Ppif Anxa11 Arf4 ENSMUSG00000090861 Pde12 ENSMUSG00000096052 Mir7672
Hesx1 Arhgef3 Gm49616 Tasor Selenok Dcp1a Tkt Nek4 Glt8d1 Spcs1 Pbrm1 Gnl3 Bap1 Phf7 Dnah1 Gm49217 Capn7 Eaf1 Mettl6 Dph3 Oxnad1 Ncoa4 Timm23 Parg Ercc6
Tmem273 Wdfy4 Wapl ENSMUSG00000115007 Gpr15lg Ghitm Ptger2 Gm49364 Psmc6 Gnpnat1 Cdkn3 Gmfb Cgrrf1 ENSMUSG00000061510 Gm18811 Wdhd1 Socs4 Gm49150 Mapk1ip1l ENSMUSG00000114977 Dlgap5 Fbxo34 Gm49004 Tmem260 Ap5m1
Exoc5 Naa30 Gm49342 Pnp Rnase12 Rnase4 Ang Mettl17 Zfp219 Gm49086 Hnrnpc Supt16 ENSMUSG00000097533 Chd8 Gm43766 Tox4 Rab2b Mettl3 Dad1 Abhd4 Mrpl52 Lrp10 ENSMUSG00000115767 Prmt5 Acin1
1700123O20Rik Ngdn Thtpa Dhrs4 Dcaf11 ENSMUSG00000053588 Psme1 Rnf31 Psme2 Ipo4 Tm9sf1 Gm49747 Mdp1 Gmpr2 Nedd8 Tinf2 Gm49067 Ripk3 Sdr39u1 Parp4 Cpap Mphosph8 Btf3-ps18 Cryl1 Ift88
Eef1akmt1 1700039M10Rik Lats2 Gm49361 Ska3 Mrpl57 Micu2 ENSMUSG00000097303 Rcbtb1 Cdadc1 Nup58 Mtmr6 Arl11 Kpna3 Dleu2 ENSMUSG00000097997 ENSMUSG00000098626 ENSMUSG00000102151 Rnaseh2b Ints6 Wdfy2 Mir8098 Ctsb Fdft1 Neil2
Mtmr9 Hmbox1 Ints9 Extl3 Zfp395 Ccdc25 Trim35 1700001G11Rik Bnip3l Ppp2r2a Chmp7 Rhobtb2 ENSMUSG00000114446 Bin3 Ccar2 9930012K11Rik Sorbs3 Polr3d Mir320 Fhip2b Rcbtb2 Rb1 Itm2b Med4 Esd
Zc3h13 Cog3 Gm48931 Tpt1 Gm4285 Gtf2f2 Gpalpp1 Nufip1 Tsc22d1 Ccdc122 Lacc1 Gm49001 Akap11 Dgkh Vwa8 Naa16 Mtrf1 Kbtbd6 Sugt1 Diaph3 Bora Mzt1 Pibf1 Dis3 Commd6
Uchl3 ENSMUSG00000088971 Mir5130 Kctd12 Fbxl3 Obi1 Ndfip2 Tgds Abcc4 Stk24 Ubac2 ENSMUSG00000102112 Tm9sf2 ENSMUSG00000085615 Ggact 4930594M22Rik Tmtc4 Selenop Fbxo4 Rimoc1 Gm2093 Card6 Rpl37 Ttc33 ENSMUSG00000087532
Wdr70 Nup155 Nipbl Lmbrd2 Skp2 Brix1 Rad1 Rai14 4930556M19Rik Amacr Tars1 Sub1 Mtmr12 Golph3 1810049J17Rik Drosha 6030458C11Rik Zfp622 ENSMUSG00000115641 Trio Dap Cct5 Atpsckmt Rpl30 ENSMUSG00000115685
Stk3 Vps13b Polr2k Spag1 Ankrd46 Pabpc1 Ywhaz Gm10384 Zfp706 Gm26766 Rrm2b ENSMUSG00000115249 Atp6v1c1 Slc25a32 Dcaf13 Emc2 Gm10373 Eny2 Nudcd1 Ebag9 Trps1 Mir1907 Eif3h Utp23 Rad21
Med30 Taf2 Dscc1 Gm9920 Mtbp Mrpl13 Derl1 9130401M01Rik Atad2 Ntaq1 Fbxo32 Gm15943 Fam91a1 Tyw2 Rnf139 Gm49356 Ndufb9 Tatdn1 Mtss1 Trib1 ENSMUSG00000099295 Cyrib Tmem71 Ndrg1 ENSMUSG00000091412
ENSMUSG00000116289 St3gal1 ENSMUSG00000093387 Trappc9 Ptk2 Gm49066 Slc45a4 ENSMUSG00000099958 Arc 4933427E11Rik Jrk ENSMUSG00000100880 Ly6e ENSMUSG00000101132 Gm37042 ENSMUSG00000099034 Zc3h3 Gfus Zfp623 Zfp707 ENSMUSG00000116120 Ccdc166 Sack1h Iqank1 Scrib
Puf60 Plec Parp10 Exosc4 Gpaa1 Sharpin Maf1 Hgh1 Mroh1 Hsf1 Bop1 Fbxl6 Slc52a2 Cpsf1 Tonsl Ppp1r16a Slc33a2 C030006K11Rik Zfp251 Zfp7 Gm49527 Commd5 Rpl8 Zfp647 1110038F14Rik
Txn2 Eif3d Ncf4 Csf2rb Tst Mpst Gm36738 Cyth4 Gga1 Nol12 Eif3l Micall1 Polr2f 1700088E04Rik Gm10863 Pick1 Gm49486 Pla2g6 Maff Ddx17 Tomm22 Dnal4 Gm49412 Rpl3 ENSMUSG00000105167
Tab1 Mief1 Atf4 Rps19bp1 Gm23220 Tnrc6b Adsl Mrtfa 4930483J18Rik Slc25a17 Xpnpep3 St13 Rbx1 Ep300 ENSMUSG00000080527 ENSMUSG00000103520 L3mbtl2 Rangap1 Tob2 Gm49476 Aco2 Phf5a Polr3h Xrcc6 Desi1
Snu13 Ccdc134 Srebf2 Nfam1 Serhl Rrp7a Poldip3 Rnu12 Cyb5r3 Gm49463 Ttll1 Mcat Samm50 Parvg Rtl6 Nup50 Siral2 Atxn10 Lncppara Cdpf1 Gtse1 Trmu Gm49548 Tbc1d22a Creld2
